# CRX (cone-rod homeobox)

Organism: Homo sapiens
Source: ChEA3 tissue library, fibroblast
Content: genes co-expressed with the factor in samples of this tissue

Co-expressed genes (300):
NPFFR1 ASGR1 SLC16A10 MYH7B SLC24A4 MEIOC LGI1 TRMT9B PSPN TLCD2 KB-1980E6.2 SRARP FUT2 AP1S3 PROSER3 ZBTB25 ACKR2 SPMIP5 PSD4 MOBP RP11-333E13.4 ZNF793 CLEC7A PXYLP1 RPS6KA5
MRPS17P1 PEAK3 GPR157 MTCO1P25 TAF8 SCLY MAS1 TCEANC AC016712.1 RHOH SHISA9 TTLL9 NUGGC PCBD2 RP11-1348G14.1 ZNF891 CFAP92 ZNF19 GAN IKZF3 ACSL6 TCF23 BORCS8 PRRG4 SLC1A6
RP11-307A17.2 STRC XPNPEP3 ADGRF1 ZNF506 SLC36A2 LAIR1 C4orf36 SLC15A1 SKIDA1 FRMPD3 UNC13C TMEM41A XKR4 CCDC170 TRPM8 ALG14 RP1-296G17.3 FAM227A EMCN KCNK3 SHISAL2A CICP27 PDZD7 CA5A
ZBTB8A ZNF285 MDM4 RP1-34L19.1 NIFKP4 SLC25A16 NKAP C2orf68 CHST6 PTCHD1 HIF3A FAM221A PLIN5 FBXO48 RND1 FAR2P1 SH2D3A SLC14A2 FCRL2 CREG2 ASPA DAPK2 SLC52A1 ZNF556 RP5-928E24.4
CPAMD8 KLRK1 AC074141.3 RIPPLY3 CRPPA KLRD1 CFAP97D1 RP11-252A24.2 SIX3 CATSPERG FCAR MLXIPL TIPE1 DOCK8 KIF6 RBMY2FP AC110926.4 ELAPOR1 ZNF284 RP11-566K19.12 PRKN LILRA5 AC005281.1 ZNF688 RP5-1000K24.2
AFMID INO80C BCL10 SLC29A4 CARD14 AC002429.5 MS4A10 CD22 FAM180B CRB1 ESR2 MPZL3 RP11-503N18.5 CD180 ITGAX GSTO2 MKRN9P NCMAP MIR9-1HG UGT1A1 RPS6P20 RP11-386I23.1 FAM110D SPN GPLD1
CTD-2062F14.2 AL354828.1 ZC3H12D NDRG2 CTCFL CCDC30 SIGLEC10 AICDA SLC26A8 WDR97 MORN3 RPL7P41 C6orf132 STAR POU2F3 AC007040.11 PTAFR ZNF383 KIR3DX1 ABCC13 ANKS1B ABHD1 LY9 RP11-551L14.4 ADPRHL1
HAMP MPV17L ZNF665 RHD ICA1 IGSF6 DCDC1 PIGR TERB1 RBFOX3 ATP1A4 AC083899.1 SFI1 GALR1 ZNF674 ATP6V0D2 AC156455.2 RPH3A MS4A7 DNAAF1 CNR2 ZNF835 PPIE KNG1 TMPRSS2
NDE1P2 RPLP0P2 ASRGL1 FAM153B LRRC57 NOS1 HNF1B SPATA6L GGT6 RP11-586D19.1 PPIL6 ICA1L ZNF557 AGBL2 SLC12A5 SV2C EFCAB12 NOTO RP11-12A20.7 RNFT2 C2orf81 CTB-134H23.3 KCNA7 ANKS4B ZBTB8B
CA6 MGAT4C YWHAQP5 SHC1P2 POU5F1B TNFRSF9 NOVA1 PAAF1 ARL11 TNIP3 CYP2B7P RP11-382D8.5 RP11-638L3.4 TMPRSS11B ABCA13 CFAP107 SYT12 RP11-111M22.2 STK31 AMER3 ALOX12P2 FAM76A KLF15 AC092638.2 DNAL1
PNPLA1 SLC26A4 HINFP SCML4 TCERG1L UBE3D CFAP221 VAV1 SACK1F CYP1A2 ZNF200 PHACTR1 TSLIG3C VENTXP4 RP5-1198O20.5 STRN3 EFCAB11 ZKSCAN3 TTC39C CATSPERB RP11-536C10.3 KLHL33 SLFN12L CTD-2521M24.4 PTPN7
OPRK1 ADAMTS18 SLC4A5 RP11-722G7.1 SLITRK2 TDRD12 PER2 CD84 RASSF6 PPIAL4G CFAP69 HERC2P3 FBXW10 ZYG11A RDH13 RP11-123C21.2 ARK2C CDC42SE2 WHAMM NOX5 OTOA ZNF843 GLRA3 CCNDBP1 NWD1
